Organism: Homo sapiens
Source: GenCC gene-disease validity submissions

Genes (1):
- COL9A3 (collagen type IX alpha 3 chain): moderate (autosomal dominant, Ambry Genetics); moderate (autosomal dominant, Illumina) PMID:10655510 PMID:15551337; strong (autosomal dominant, Labcorp Genetics (formerly Invitae)) PMID:10090888 PMID:15551337; definitive (autosomal dominant, G2P) PMID:10090888 PMID:10655510

Disease: epiphyseal dysplasia, multiple, 3
Identifier: MONDO:0010964
